GO term: protein unfolding
Species: Escherichia coli K-12
Database: Gene Ontology annotations
Description: The process of assisting in the disassembly of non-covalent linkages in a protein or protein aggregate, often where the proteins are in a non-functional or denatured state.
Identifier: GO:0043335
Parent terms: is a cellular process
Aspect: biological process
Evidence codes: IBA biological aspect of ancestor; IDA direct assay; IEA electronic annotation; IMP mutant phenotype

Genes annotated directly (7):
- grpE (nucleotide exchange factor GrpE): acts upstream of or within, IDA PMID:20953191
- hslU (ATPase component of the HslVU protease): acts upstream of or within, IMP PMID:15849200 | involved in, IEA
- dnaJ (chaperone protein DnaJ): acts upstream of or within, IDA PMID:20953191
- clpX (ATP-dependent Clp protease ATP-binding subunit ClpX): involved in, IDA PMID:21529717
- tig (trigger factor): acts upstream of or within, IDA PMID:22921937; IDA PMID:24812405 | involved in, IBA
- dnaK (chaperone protein DnaK): involved in, IDA PMID:20953191
- clpA (ATP-dependent Clp protease ATP-binding subunit ClpA): acts upstream of or within, IMP PMID:19726681 | involved in, IEA
